Gene list: TESK1 IDG kinase ARCHS4 coexpression
Species: Homo sapiens
Database: Enrichr library ARCHS4 IDG Coexp
Set type: genes whose expression correlates most with the named gene across public RNA-seq samples
Resource: http://amp.pharm.mssm.edu/archs4

Genes (299):
TBC1D9B, TNP1, RAB5C, GNB2, SMCP, PIP5K1C, ZSWIM9, SPATA31C2, TMEM259, LMNTD2, RP11-24M17.5, OGDH, MADD, ZBTB47, RP11-457D20.2, GOLGA8F, C10orf62, MEF2D, ENG, LENG8, MAST2, LAMP1, DRICH1, ACADVL, SEPTIN9,
ZMIZ2, SPATA31F1, ARHGAP35, C16orf78, UBQLN3, SRRM5, LZTS2, C20orf141, SLC6A10P, RP11-100G15.12, EHBP1L1, ANAPC2, UBE2U, BRPF3, ZNF865, PACS1, SPATA31D5P, CIC, RERE, BCL3, MAN2B1, GRINA, WDTC1, RP11-274B21.2, CCNY,
MYO9B, PTPN23, SDF4, DNAJB2, GAA, INPPL1, GOLGA6L10, CENPB, CTDSP1, CIMAP1D, PRR30, CCDC63, SPATA31A1, GNAI2, WDR81, GTF2IP12, NFE2L1, CALCOCO1, ATN1, CTDNEP1, ANXA11, TFE3, PRM3, FCGRT, GOLGA6D,
ZBTB7B, GOLGA6B, ELOA2, NCOR2, GIT1, TLE5, SPEM2, TAOK2, TSSK1B, ARHGDIA, PCNX3, CLPTM1, TBATA, RP13-254B10.1, RAB11FIP5, DYRK1B, AC130709.1, FLII, HDAC11, EVX2, ACTL7A, KIF2B, RP11-384K6.6, REXO1, DNASE1L1,
RP11-402G3.5, FOXP4, TPCN1, INF2, GARIN1B, CCDC9, RARA, H1-7, CLASRP, FAM187B, GOLGA2P6, RP11-613H2.1, ZNF646, MGAT1, RNPEPL1, KLF16, TBC1D3G, SPATA31C1, CXCL16, AKAP1, GOLGA6L7, DPP7, CPTP, CCDC188, NUMA1,
INTS1, HOMER2P2, RP11-483E23.2, PRKACA, TMEM63B, GOLGA6L6, CBY2, MROH5, RP11-104H15.12, RP11-578F21.4, SCAF1, GRN, RP11-1379J22.7, STK40, ABCD1, GTF2IP20, CHMP4B, CAPNS1, SBNO2, SEPTIN4, PTOV1, MED25, CST13P, MAPK8IP3, UBXN6,
OGFR, KIAA2013, PPP6R1, CAMTA2, ABR, TEX44, PHF1, ACIN1, MAP7D1, DNM2, RP5-860F19.8, ZFYVE28, SPATA20, LRCH4, DNAJC4, CCDC196, RP11-486O13.5, GARIN3, CARM1, SPACA4, PDE4A, TP53I13, CEBPB, CFAP144P1, TRIM17,
RP11-114H24.2, TRIM42, CALR3, SF1, NUCB1, OPLAH, GOLGA6L5P, ACSBG2, PLXNB2, PHF2, KIF1C, MYO1C, LMF2, ACTRT2, BPIFA3, ZFAND3, GAK, SLFNL1, CCDC185, ILRUN, STPG3, RP11-566K19.5, RP11-798K23.3, VN1R32P, RIPOR1,
NEURL4, ZNF316, AC005077.14, KMT2B, HLA-F, PPARD, TTLL8, TBC1D3P1, CSNK1G2, SOX30, GARIN6, GOLGA6C, RAB35, TSKS, TCP11, C22orf46P, TXNDC2, DVL1, ZMYND15, PPP1R12C, USF2, RP11-848G14.5, CLCN7, RNF151, ACTL7B,
GOLGA6L3P, TNP2, TBC1D28, PNPLA6, ACKR5, C3orf22, GARIN4, UPF1, MINK1, ANKRD53, TTC7A, SBF1, PNPLA2, SPATA31D4, AKT1S1, MS4A14, SZRD1, TSSK2, MED15, DUSP21, TICAM1, U51561.1, NFIC, C16orf82, SIRPA,
FURIN, FNDC8, PRM2, MAPKAPK2, EML3, DNAJB8, HSPA1L, FAM153A, GARIN5B, FZR1, FBRS, SLC9A1, SPATA31E1, CTSZ, TMEM191A, METRNL, GOLGA6L2, TOM1, ODF1, GOLGA6L17P, CLK2P1, AKT1, PLEKHO2, PPP1R9B, PPP1R2C,
UBL4B, ZDHHC19, H1-9P, MAFK, FBXW5, SPATA3, CCDC54, ATXN7L3, RAPGEF1, TSSK6, ZNF513, SMKR1, MAPK3, ARHGEF2, TBC1D3B, PLEKHM2, RP11-404K5.2, AP2A1, HOMER2P1, SPEM1, PCSK4, SPATC1, SPPL2C, TMEM191B
